Elevated coagulation factor V activity
Homo sapiens, Human Phenotype Ontology gene annotations

Increased activity of coagulation factor V, Factor V, which is activated to factor Va by means of minute amounts of thrombin (and inactivated by larger amounts of thrombin). Activated factor V (fVa) is a cofactor in the formation of the prothrombinase complex.

Identifier: HP:0011996
Synonyms: Elevated factor V activity; Plasma factor V elevated
Parent terms: is a Abnormal coagulation factor V activity

Genes with this phenotype in their diseases (1):
- AHCY (adenosylhomocysteinase): S-adenosylhomocysteine hydrolase deficiency (ORPHA:88618, frequent)
